Organism: Mus musculus
Source: Gene Ontology annotations
Aspect: cellular component
Evidence codes: EXP inferred from experiment; IBA biological aspect of ancestor; IDA direct assay; IEA electronic annotation; IMP mutant phenotype; ISO sequence orthology; ISS sequence or structural similarity; TAS traceable author statement

Genes annotated directly (79):
- Abitram (actin binding transcription modulator): located in, IDA (part of hippocampal pyramidal neuron; part of hippocampus stratum radiatum) PMID:24349419; IDA (part of camera-type eye photoreceptor cell) PMID:26013685; IEA
- Aff2 (AF4/FMR2 family, member 2): is active in, IBA | located in, IDA PMID:19136466; IDA (part of camera-type eye photoreceptor cell) PMID:26013685; IEA; ISO
- Alkbh5 (alkB homolog 5, RNA demethylase): is active in, IBA; ISO | located in, IMP PMID:29279410; ISS; IEA; ISO
- Arglu1 (arginine and glutamate rich 1): located in, IDA PMID:30698747; IEA; ISO
- Basp1 (brain abundant, membrane attached signal protein 1): located in, IDA PMID:19050011
- Bclaf3 (Bclaf1 and Thrap3 family member 3): located in, EXP PMID:37751355; IEA
- Ccnl1 (cyclin L1): located in, EXP PMID:11683997; IEA; ISO
- Ccnl2 (cyclin L2): is active in, IEA; ISO | located in, ISS; IEA
- Cd2bp2 (CD2 cytoplasmic tail binding protein 2): colocalizes with, IEA; ISO | located in, IEA; ISO
- Cdc5l (cell division cycle 5-like): located in, EXP PMID:10570151; IEA; ISO
- Cdk11b (cyclin dependent kinase 11B): is active in, ISS; ISO | located in, ISO
- Chtop (chromatin target of PRMT1): is active in, IBA | located in, EXP PMID:19858291; IEA; ISO
- Cirsr (corepressor of RBPJ and splicing regulator): located in, IEA; ISO; ISO PMID:15652350
- Clk2 (CDC-like kinase 2): located in, EXP PMID:9852100; IEA; ISO
- Ddx39b (DEAD box helicase 39b): located in, IDA PMID:25145264; IEA; ISO
- Ddx5 (DEAD box helicase 5): located in, ISS; ISO
- Dzip1 (DAZ interacting protein 1): located in, IDA PMID:31118289; IEA
- Ep400 (E1A binding protein p400): located in, IDA PMID:18758164
- Epas1 (endothelial PAS domain protein 1): located in, IDA PMID:21546903; IEA
- Fastk (Fas-activated serine/threonine kinase): located in, IDA PMID:17592127
- Gli2 (GLI-Kruppel family member GLI2): located in, IDA (part of fibroblast) PMID:19684112
- Gli3 (GLI-Kruppel family member GLI3): located in, IDA (part of fibroblast) PMID:19684112
- Glis2 (GLIS family zinc finger 2): located in, IDA PMID:11741991; IEA
- Hif1a (hypoxia inducible factor 1, alpha subunit): located in, IDA PMID:21546903; IEA
- Hif3a (hypoxia inducible factor 3, alpha subunit): located in, EXP PMID:21546903; IDA PMID:21546903; IEA
- Hipk1 (homeodomain interacting protein kinase 1): located in, IDA PMID:12529400; IEA; ISO
- Hspa1a (heat shock protein family A (Hsp70) member 1A): located in, ISS (part of podocyte); ISO
- Ifi204 (interferon activated gene 204): located in, ISO PMID:19158679
- Ifi211 (interferon activated gene 211): located in, ISO PMID:19158679
- Iqch (IQ motif containing H): is active in, IDA PMID:36975404
- Luc7l2 (LUC7-like 2 (S. cerevisiae)): located in, IDA PMID:17656373; IEA
- Maml1 (mastermind like transcriptional coactivator 1): located in, EXP PMID:15019995; IEA; ISO
- Mbd1 (methyl-CpG binding domain protein 1): located in, IDA PMID:15777793; IEA; ISO
- Mef2c (myocyte enhancer factor 2C): located in, ISS; ISO
- Mettl3 (methyltransferase 3, N6-adenosine-methyltransferase complex catalytic subunit): located in, EXP PMID:24394384; EXP PMID:25683224; ISS; IEA; 1 more
- Msl1 (male specific lethal 1): located in, IDA PMID:24913909; IEA; ISO
- Myocd (myocardin): located in, EXP PMID:11439182; IEA
- Noc3l (NOC3 like DNA replication regulator): located in, IDA PMID:15564382; IEA
- Npm1 (nucleophosmin 1): located in, IDA (part of fibroblast; part of skin) PMID:16376875
- Nrip1: located in, IDA PMID:23071095
- Nuggc: located in, EXP PMID:22833677; IEA; ISO
- Pdx1 (pancreatic and duodenal homeobox 1): located in, IDA PMID:15121856
- Phf5a (PHD finger protein 5A): located in, IDA PMID:18758164; IEA
- Pias2 (protein inhibitor of activated STAT 2): located in, EXP PMID:12077349; IEA; ISO
- Pias3 (protein inhibitor of activated STAT 3): located in, EXP PMID:12077349; IEA
- Plcb1 (phospholipase C, beta 1): is active in, IBA | located in, IDA PMID:17022104; IEA; ISO
- Pnn (pinin): located in, IDA (part of early embryonic cell (metazoa); part of 2-cell stage embryo) PMID:16427813; IDA (part of early embryonic cell (metazoa); part of 4-8 cell stage embryo) PMID:16427813; IDA (part of early embryonic cell (metazoa); part of embryo) PMID:16427813; IDA (part of early embryonic cell (metazoa); part of compacted morula) PMID:16427813; 5 more
- Pqbp1 (polyglutamine binding protein 1): located in, IDA (part of cerebral cortex neuron) PMID:23512658; IDA PMID:23512658; IEA; ISO
- Prpf31 (pre-mRNA processing factor 31): located in, ISS; IEA; ISO PMID:11867543
- Prpf8 (pre-mRNA processing factor 8): located in, EXP PMID:15169873; IEA; ISO
- Prx (periaxin): located in, IDA PMID:21940993
- Rad54l2 (RAD54 like 2 (S. cerevisiae)): located in, IDA PMID:12058073
- Rbm11 (RNA binding motif protein 11): located in, IEA; ISO PMID:21984414
- Rbm15b (RNA binding motif protein 15B): located in, IDA PMID:19586903; ISS; IEA; ISO
- Rsrc1 (arginine/serine-rich coiled-coil 1): located in, IDA PMID:15798186; IEA
- Sap30bp (SAP30 binding protein): is active in, ISS; IEA; ISO | located in, ISS; IEA; ISO
- Scnm1 (sodium channel modifier 1): located in, IDA PMID:17656373; IEA; ISO
- Sf3b1 (splicing factor 3b, subunit 1): is active in, ISO | located in, ISS; IEA; ISO
- Snrnp70: located in, IDA PMID:17656373; IEA; ISO
- Spop (speckle-type BTB/POZ protein): located in, IDA PMID:15121856; IDA (part of fibroblast) PMID:19684112; IEA; ISO
- Srsf1 (serine and arginine-rich splicing factor 1): is active in, IBA | located in, IDA (part of CNS neuron (sensu Vertebrata); part of hippocampus) PMID:20729808; IDA (part of neural stem cell) PMID:21191184; EXP PMID:28785060; ISO; 1 more
- Srsf10 (serine and arginine-rich splicing factor 10): is active in, IBA | located in, EXP PMID:10583508; ISS; IEA; ISO
- Srsf2 (serine and arginine-rich splicing factor 2): is active in, IBA | located in, IDA PMID:15564382; IDA (part of fibroblast; part of skin) PMID:16376875; IDA PMID:20356838; IDA (part of interstitium of the testis) PMID:22840402; 10 more
- Srsf3 (serine and arginine-rich splicing factor 3): is active in, IBA; IEA; ISO | located in, IDA PMID:17022104; ISS; IEA
- Srsf5 (serine and arginine-rich splicing factor 5): is active in, IBA | located in, IDA PMID:18758164
- Sumo1 (small ubiquitin-like modifier 1): located in, EXP PMID:18681895; IEA
- U2af1: located in, IDA PMID:18758164; IEA; ISO
- U2af1l4: located in, EXP PMID:11739736; IEA
- U2af2: is active in, IBA | located in, TAS PMID:9784496; ISO; ISO PMID:21984414
- Wbp11 (WW domain binding protein 11): located in, IDA PMID:14640981
- Wbp4 (WW domain binding protein 4): located in, EXP PMID:9724750; ISS; IEA; ISO
- Wt1 (WT1 transcription factor): located in, TAS PMID:9784496; ISS; IEA; ISO
- Zc3h11a (zinc finger CCCH type containing 11A): located in, EXP PMID:37252988; IEA; ISO
- Zc3h13 (zinc finger CCCH type containing 13): is active in, IBA | located in, IDA PMID:29547716; ISS; IEA; ISO
- Zc3h14 (zinc finger CCCH type containing 14): is active in, IEA; ISO | located in, EXP PMID:19303045; IDA PMID:21734151; IEA; ISO
- Zcchc12 (zinc finger, CCHC domain containing 12): located in, IDA (part of septal nucleus) PMID:19416967
- Zfp106 (zinc finger protein 106): located in, EXP PMID:27418600; EXP PMID:28072389; IEA
- Zfp638 (zinc finger protein 638): located in, EXP PMID:21602272; EXP PMID:25024404; IEA; ISO
- Zfp830 (zinc finger protein 830): located in, IDA (part of fibroblast) PMID:21191184; IEA

Genes annotated directly: located in, ISO (101):
Aagab, Abhd17a, Adar, Adgrd1, Afdn, Aipl1, Ak6, Alyref2, Alyreffm1, Alyreffm3, Arhgap18, Atp6v0a1, Baz2a, Brd2, Carmil1, Ccdc85c, Cdc34, Cdc34b, Chrna3, Ckap4, Cygb, Ddx39a, Dennd1b, Dgkb, Dgkz,
Dnajc11, Dync2li1, E2f7, Eftud2, Ell3, Epor, Erbin, Esx1, Fam193b, Fibp, Gtf2h2, Hbp1, Hdac5, Hikeshi, Hspa1b, Ik, Kat6a, Mapk14, Marcks, Mbd4, Mns1, Mocs2, Mrtfb, Nampt, Ncbp3,
Ndufb1, Nme8, Nsl1, Nup43, Pacsin2, Parn, Pasd1, Pin1rt1, Pla2g6, Poli, Pomp, Prcc, Ptprh, Rab11fip5, Rad18, Rexo4, Rnf113a1, Rnf113a2, Rp9, Rpgrip1l, Rufy1, Sap130, Scaper, Serpinb13, Sf3a2,
Sfmbt2, Slc28a1, Slc34a1, Smc5, Snrpn, Snw1, Spopfm2, Spopfm3, Srek1, Surf2, Tap2, Tbxa2r, Tcf12, Tdpoz1, Tdpoz2, Tdpoz3, Tdpoz4, Tdpoz5, Tdpoz8, Tmem237, Treml1, Trip12, Zbtb16, Zbtb18, Zfp217,
Zfp446

Genes annotated directly: located in, ISS; IEA; ISO (87):
Nr3c1, Eif4e, Eif4a3, Plrg1, Tcim, Prpf6, Nono, Sf3a3, Pin1, Cpsf6, Cdk12, Nxf1, Rbm15, Magoh, Dhx36, Csnk1a1, Dyrk3, Ascc3, Prpf19, Meox2, Setd1a, Cwc22, Pou4f2, Patl1, Sarnp,
Fto, Srrm2, Rbm25, Rbm8a, Nsrp1, Srsf6, Sdcbp2, Sf3a1, Banp, Srp54a, Ythdc1, Srpk2, Sap18, Setd1b, Pspc1, Ascc2, Bclaf1, Srpk1, Hnrnpu, Thrap3, Ush1g, Sgo1, Casc3, Sf3b2, Smndc1,
Ddx46, Rchy1, Gatad2a, Eaf1, Ell, Mecom, Ascc1, Nrde2, Dyrk1a, Atxn2l, Slu7, Habp4, Cdk13, Prpf4b, Son, Gatad2b, Pabpn1, Trim69, Cbx4, Pip5k1a, Dusp11, Virma, Cdc40, Dazap2, Acin1,
Sel1l2, Apex1, Cby1, Wtap, Cxxc1, Eif4enif1, Atoh8, Prpf4, Crnkl1, Atf4, Ogg1, Sry

Genes annotated directly: located in, IEA; ISO (164):
Adamts4, Akap17a, Akap17b, Akap8l, Alyref, Ap5z1, Apbb1, Api5, Ar, Atpaf2, Bard1, Bcas2, Bmp2k, Bnip3l, Brd1, Cactin, Cbll1, Cd274, Cdc25c, Cdyl, Chd5, Cnot7, Cops4, Cry2, Cwc15,
Cwc22rt3, Cwc25, Dach1, Ddx17, Ddx42, Dgkq, Dhx15, Eapp, Ehmt2, Eif4a3l1, Eif4a3l2, Eloa, Etaa1, Exo5, Exosc7, Fam107a, Fancg, Fbxl4, Fev, Foxo4, Gadd45a, Gcat, Gcnt1, Gpatch2, Grcc10,
Grk5, Gsc, Gtf2h4, H1f4, H2ax, Hdac4, Hexim2, Hoxa6, Hp1bp3, Hsbp1, Hsf4, Hspb6, Il15, Il16, Ilrun, Isy1, Itpkc, Jade1, Kazn, Kif22, Klf15, Kmt2e, Lhpp, Limk1, Litaf,
Lmna, Lpxn, Luc7l3, Maml3, Mapk9, Morf4l1, Msx2, Mtrex, Ncapg2, Ndc80, Nfatc4, Nfkbiz, Nr0b1, Nr1h4, Nr2f6, Nr4a1, Nr4a2, Oip5, Pak2, Palb2, Pcbp1, Phf7, Plag1, Polr2d, Ppie,
Ppig, Ppih, Ppp1cc, Ppp1r16b, Ppp4r3a, Ppp4r3b, Prkaa1, Prkaa2, Prkaca, Prkn, Prpf3, Pskh1, Radx, Rbbp6, Rbm10, Rbm39, Rfxap, Rnf34, Rreb1, Rsbn1l, Rtel1, Ruvbl1, S100a11, S100pbp, Sart1,
Sart3, Sde2, Sfpq, Sgk1, Sirt7, Smc4, Smc6, Smg7, Smurf2, Snrnp40, Snrpa1, Snrpb2, Sprtn, Srp54c, Srrm1, Srsf11, Srsf4, Syf2, Taf5l, Tcf15, Tcp11l2, Tert, Tfip11, Thap7, Thoc1,
Thoc6, Thoc7, Timm50, Tkt, Tmem179b, Ubash3a, Unc45a, Usp36, Vps72, Whr1, Wrn, Ylpm1, Zc3h18, Zfp821

Genes annotated directly: located in, ISO; IEA (4):
Cacnb4, Cdc5lrt8, Cdc5lrt9, Tardbp

Genes annotated directly: is active in, IBA (4):
- Rbm4b (RNA binding motif protein 4B)
- Srsf9 (serine and arginine-rich splicing factor 9)
- Srsf7 (serine and arginine-rich splicing factor 7)
- Fam76a (family with sequence similarity 76, member A)

Genes annotated directly: located in, IEA (18):
Nek6, Rnps1, Arl6ip4, Toe1, Rbm8a2, Rbm27, Ctr9, Thoc3, Psme4, Wac, Ring1, Maml2, Prpf40b, Nxt1, Prpf40a, Prpf18, Cop1, Cbx2

Genes annotated directly: is active in, IBA | located in, ISS; IEA; ISO (5):
- Tut1 (terminal uridylyl transferase 1, U6 snRNA-specific)
- Fyttd1 (forty-two-three domain containing 1)
- Fam76b (family with sequence similarity 76, member B)
- Topors (topoisomerase I binding, arginine/serine-rich)
- Rbm4 (RNA binding motif protein 4)

Genes annotated directly: located in, ISS; IEA (6):
Eaf2 Inppl1 Pias1 Smu1 Tenm1 Thoc2

Genes annotated directly: is active in, IBA | located in, IEA; ISO (7):
- Pnisr (PNN interacting serine/arginine-rich)
- Hspb3 (heat shock protein family B (small) member 3)
- Poldip3 (polymerase (DNA-directed), delta interacting protein 3)
- Snurf (SNRPN upstream reading frame)
- Ppp1r8 (protein phosphatase 1, regulatory subunit 8)
- Rbm14 (RNA binding motif protein 14)
- Rmi2 (RecQ mediated genome instability 2)

GO term: nuclear speck
A discrete extra-nucleolar subnuclear domain, 20-50 in number, in which splicing factors are seen to be localized by immunofluorescence microscopy.
Identifier: GO:0016607
Synonyms: nuclear speckle; nuclear speckles; splicing speckle
Parent terms: is a nuclear ribonucleoprotein granule
